Gene set: phosphatidic acid biosynthetic process
Species: Homo sapiens
Database: Harmonizome dataset GO Biological Process Annotations 2023
Description: The chemical reactions and pathways resulting in the formation of phosphatidic acid, any derivative of glycerol phosphate in which both the remaining hydroxyl groups of the glycerol moiety are esterified with fatty acids. (Gene Ontology, GO_0006654)
Link: http://amigo.geneontology.org/amigo/term/GO_0006654
Set type: biological process
Association: gene-biological process associations from curated gene annotations
Measurement: association by literature curation

Genes (30):
- DGKB (diacylglycerol kinase beta)
- LCLAT1 (lysocardiolipin acyltransferase 1)
- DGKA (diacylglycerol kinase alpha)
- DGKH (diacylglycerol kinase eta)
- SLC27A1 (solute carrier family 27 member 1)
- GPAM (glycerol-3-phosphate acyltransferase, mitochondrial)
- PLD1 (phospholipase D1)
- GNPAT (glyceronephosphate O-acyltransferase)
- AGPAT2 (1-acylglycerol-3-phosphate O-acyltransferase 2)
- AGPAT4 (1-acylglycerol-3-phosphate O-acyltransferase 4)
- LPCAT1 (lysophosphatidylcholine acyltransferase 1)
- LIPC (lipase C, hepatic type)
- ABHD4 (abhydrolase domain containing 4, N-acyl phospholipase B)
- MBOAT2 (membrane bound glycerophospholipid O-acyltransferase 2)
- DGKD (diacylglycerol kinase delta)
- ACP6 (acid phosphatase 6, lysophosphatidic)
- PLD2 (phospholipase D2)
- DGKG (diacylglycerol kinase gamma)
- PNPLA3 (patatin like domain 3, 1-acylglycerol-3-phosphate O-acyltransferase)
- DGKE (diacylglycerol kinase epsilon)
- GPAT4 (glycerol-3-phosphate acyltransferase 4)
- GPAT3 (glycerol-3-phosphate acyltransferase 3)
- AGPAT3 (1-acylglycerol-3-phosphate O-acyltransferase 3)
- GPAT2 (glycerol-3-phosphate acyltransferase 2, mitochondrial)
- AGPAT1 (1-acylglycerol-3-phosphate O-acyltransferase 1)
- DGKQ (diacylglycerol kinase theta)
- DGKZ (diacylglycerol kinase zeta)
- ABHD5 (abhydrolase domain containing 5, lysophosphatidic acid acyltransferase)
- AGPAT5 (1-acylglycerol-3-phosphate O-acyltransferase 5)
- LIPI (lipase I)
